Organism: Homo sapiens
Source: Harmonizome dataset DGIdb Drug Targets 2026
Set type: drug
Association: protein-drug associations by data aggregation and curation
Measurement: association by data aggregation

Genes (7):
NCSTN, PSEN2, PSENEN, APH1B, GLUL, APH1A, PSEN1

Set: RG-4733
Link: https://dgidb.org/results?searchType=drug&searchTerms=RG-4733
